# hemangioblast cell differentiation (GO:0060217)

Organism: Danio rerio
Source: FishEnrichr library GO Biological Process GeneRIF Predicted zscore
Set type: genes predicted for the term from their co-expression with genes already linked to it

Genes (110):
sox9a cav3 nr2f1a robo4 lrp5 tie1 efemp2a epha4a top2b boc gli2b nes cldn5a dusp6 myh10 ajuba smyhc1 tnnt3a stab2 foxc1b smyd1b lama1 flt4 fzd2 vclb
hgfa cdh2 dag1 pard6gb gbx2 egfl7 mdka sulf1 kdrl meox1 hmcn2 gli2a hoxd4a tnnt2c hoxb1a ascl1b creb3l2 serpinh1b fzd7a crabp2a fbn3 col4a5 frem3 spry4 sec31a
ephb4b ackr3b nkx6-2 col18a1a cav1 cdkn1ca myo18ab cad sox18 gli1 kdm6ba dld isl2a zeb1b fgfr2 dbx1b adgra2 igf2bp1 naca meis3 cdon cdh5 zbtb16a foxc1a wls
rpl36 plod1a frem1b cyp26c1 cemip2 slit3 ephb4a selenon greb1 neurog1 mmp15b col2a1b lamb1a amotl2a rock2a smad1 nkx6-1 meis1b col4a6 smo hspg2 hoxb8a ascl1a hapln1a myo1cb
kdr dlc tmem88a yap1 hoxc9a inppl1a fras1 notch3 jam3b dla
